Organism: Homo sapiens
Source: Enrichr library TargetScan microRNA 2017
Set type: predicted targets of a microRNA
Resource: http://www.targetscan.org/

Genes (1849):
FAM193A SPRN NACC1 PDZD4 BLK TRIL LMF1 STIMATE ZNF787 GID4 YAF2 TMEM132B ETV6 MYO1F G6PD KIF3A PACSIN1 PLEKHG5 RNF169 LHX5 ULK3 ROR2 SPOCK2 CCND1 GGA1
MUC13 HMX1 ZBTB22 MIA2 ACE AKAP3 SYNGR1 CALML5 LRRC14 UTP11 LEPROT ADGRL1 SIN3B ACSL3 WBP2 MAVS MUC20 NACC2 ATF7 PTPRF STX18 GPR107 PHRF1 SHISA6 RS1
MXD4 PABPC1L2A RNPEPL1 RPS6KA2 LPIN1 FADD NKX3-2 SLC32A1 ZYX DNM1 PYDC1 PRDM8 SNX8 HOXC10 LRRC4B SLC39A8 RAB5C NONO QPCTL MAP3K10 MTPAP FKBP15 VASP GPSM1 ACSL6
BTG2 TFAP2B THSD4 HNF4A ATG13 DGKD SLC6A8 TMCO6 STARD8 MIB2 CDC42BPB TRABD BBC3 CACNA1B CALN1 CASZ1 B3GNT6 TNFRSF1B SMURF1 FBXW5 FZR1 SIK2 IL17RD TLN1 FAM168B
CPLX1 GOSR1 ZNF70 OSR1 CYBA CAMKMT ACAN SEPTIN5 ULK1 PIN1 SIX2 UNC13D WTIP GIPC1 MAF AASS PPARA PLA2G6 INO80E ARHGAP35 MSRA TET3 CD5L SLU7 BAD
NRTN RIN3 CEP104 SLC39A13 FHIT RPTOR CMIP LZTS1 SLC12A6 ZNF562 SLC6A14 ZNF865 CLDN9 MYO10 PRDM16 AHRR MMS22L CARM1 SOX13 AGFG1 SCD CCDC9B SLC1A2 FAM157A DGKQ
FAM90A7 ATP2B3 ILK PRR12 SUFU SFN OTUD6A STXBP2 SORBS3 ZNF696 MRPS26 CYBC1 UBE2K ZBTB46 SMIM5 CEP170B KCNN1 SLC5A6 LINC03040 ZNF395 ANKRD13C-DT CDKN1A ITPK1 PCDHA11 BEST4
GDF11 PTPN9 H6PD TMEM154 PHLDB3 MYO1D VSIR IER5L AIF1L RBPMS2 LIMS2 MEF2D TRAK2 CABP1 SNRNP48 PRXL2B IPO9 PRSS33 ZNF653 KCNJ15 C6orf89 S1PR2 PCDHA8 TPPP GRB2
IL11 CLEC11A TULP4 HUS1 IL34 PURB ADAM11 EFR3B TFAP2A PYY ZC3H12D HELZ2 NXPH4 JUNB SYNDIG1L GPR173 FGF1 ZCCHC24 DPYSL5 SLC27A1 ABO PLOD3 TRIM29 UNKL KIAA1210
LTBP4 TGFB1 DEF8 VCL ZNF701 FAM53B PDXP CBFA2T2 KCNQ4 SAMD4A TMBIM6 TRAF6 DHX37 TGFB1I1 BCAN SNCB SIK1 FLCN CACTIN SAP18 FBXW8 OVOL1 RXRA AGRN TSPAN9
CCDC169-SOHLH2 DCUN1D2 ATP2A2 IKZF1 ELFN2 OTUB1 BARHL1 ZDHHC12 TFDP2 CACNG7 CPLX2 MYORG NKIRAS2 ARHGAP39 BEND3 BBS5 CDH8 KDM2A HRH3 HDAC10 RILPL1 NAA40 BCL2L13 SPTBN2 KANK2
OPA3 TAB1 C1QL4 PITPNM3 NSUN7 SCGB3A1 IGDCC3 PCDHA4 ACAP2 ADAMTSL4 C1orf115 ZNF385A EFHD2 PITPNM2 MCOLN1 SLC22A13 CDIN1 CMTM5 KCTD2 HIF3A NSD1 GALNT2 CGGBP1 TMPRSS3 TOMM40
CALML3 KCNMA1 SNAI3 EPN3 MSX2 MAD1L1 MLLT6 STARD3 TRIM62 BLOC1S3 PPM1H FAM89A PRR35 PCIF1 CCL22 PRR5 ASPNAT ACSF3 CCDC124 KCTD12 NOL9 OLFM1 ZNF785 H2AX CSF1
PRRC2B CLDN6 SLC25A45 PCDHB11 SCNM1 GSK3B LCN15 C8orf82 DCTN5 SFMBT2 ST3GAL2 MRM1 N4BP3 KAT5 CD40LG FHL3 MAP2K7 GNAO1 PNMA8B SS18L1 PGAP3 NRXN3 LHFPL3 MCAT TRIM36
HES2 SPTBN4 LDOC1 ZNF512B RIPK1 ZNF543 ACTN1 DPYSL4 C16orf90 BTBD3 CALY GHDC IGHMBP2 BCL2L15 ADCY9 MAMDC4 RAX2 PTCD1 INSM1 AGPAT3 PEX26 HSPG2 THTPA SASH3 CORO2B
LAD1 AKAP13 PALM FA2H BCORL1 CDK18 JUP PLEKHO2 PCDHA13 NPAS4 NGFR IRAK2 ZFAND3 ACHE DPPA4 SH2D5 SLITRK5 CNTF SLC6A18 PLCXD1 PIK3C2B CLSTN1 NCKAP5L USF2 STAM2
AATF HOOK3 KCNJ11 HSPB1 SCAMP4 FAM78A KLC2 SHISA7 XPNPEP2 MGAT4B NPB RGS5 ZNF697 DCAF15 TMEM121B ARID3A TERF2 PTAR1 SLC8B1 ELOVL7 KALRN MAP1LC3A TSKU BCL9L TAF8
FIGNL2 RELT ALDOB PHYHIP SPTB TMEM41B FKBP8 MPHOSPH8 STXBP1 PGPEP1 TSPAN33 MMRN1 STAM DLC1 CCR1 BRD4 KCNAB2 ZBTB7A GIGYF1 SP2 PLAGL2 BRD2 MAPKBP1 C4orf51 DAGLB
LCN1 FAM20A FGF18 TBL1X CBL LETM1 ORAI2 ZFHX2 CRB2 KIAA0825 ABR KMT2A SNPH PPAN-P2RY11 HDAC4 ATP6V0C CSMD2 KCNG1 C1orf226 UBE4A GAL3ST3 PDE4C FOXRED2 FOXK2 PCDHA7
STPG1 ZFP3 PLA2G4E TBX3 DNAJB13 KIAA0513 CALB2 LGI2 IFNLR1 SLC6A6 CCR7 UBE2NL CD1A RRP15 SPATA33 SOBP C1QTNF8 SEC22C SALL1 CORO6 ARHGAP31 GATAD2B CYP2B6 CD209 DDTL
PIP4K2B COTL1 BCAM CCDC144A REG4 ZDHHC20 EMP3 NABP1 TNNI1 TBX21 IGF2 ACO2 PXMP4 SPPL3 SLC35E1 LRCH4 TXNL4B PRRT1 TSPYL4 TIPE1 CD180 KY SH3BP4 UNC13A AP5Z1
SKA2 STEAP2 HIC2 RPL29 GREM2 CHRNB2 TACC3 UNK VPS53 SZRD1 PDK3 PLEKHG1 STX16 SSH3 USP6 ATP2B2 TM2D2 SH3TC2 ITPKB ISL2 PCDHA5 PBX1 AK3 RBBP8NL CDK6
NXN GPR37L1 NRARP PIK3R2 MINK1 ASH1L TSPAN16 MTSS2 LIME1 SLC6A1 DOK7 PABPC1L2B ITGB4 PAXX PDLIM2 PHF21B PDE4A GP5 SRC HOXC6 IFI35 GPI GPD1 PWWP2A C6orf141
CKM ZNF219 PAPOLG MACROH2A2 SUSD4 XRRA1 UGDH CRTC1 LPIN2 CCPG1 ZFP30 ELN UBE2M SLC2A6 IL17REL CERS2 PDCD11 FOXL2 EHMT1 CBS LINGO1 TVP23C TIMP2 NUDT8 SFXN1
ZNF737 ABL1 PLSCR3 RASD2 TRIM59 TNKS TAOK2 STK17B KCNG4 YIF1B MGRN1 KLHL6 SHANK3 LRRC8A MAP2K3 SEZ6 IQSEC2 CYP8B1 CBX4 HCST CAMK2G SLC9A3 C3orf70 ZBED10P DMWD
NTNG2 MIS18A EXOC4 DACT2 WNK3 DIS3L2 ZFTA BICDL2 ANKRD13B ADISSP NXPE3 CNIH2 STK35 FAM20B CNP RBM5 SPPL2B CALML4 VPS8 HCFC1 AMOTL1 COL4A3 UGGT1 SPRED2 ZNF324B
BLCAP FAAP20 ADCY1 ILRUN SPRY4 ZNF618 GYS1 NUFIP2 TAFA5 PCSK4 TEKTL1 AGO1 TEAD1 ARHGEF18 NLRC3 TOM1L2 ST6GAL1 WNT4 PLEKHA2 DOCK8-AS1 DEUP1 TOX4 ISY1-RAB43 NAA60 MTHFSD
NCF1 GPC1 DNAAF3 ACOXL GRAMD4 AZU1 GRINA IRAK3 ZC3H3 RNMT HTT CRISPLD2 KREMEN1 ACAP3 FGD3 LINC02897 SEPTIN1 INKA2 PCDHAC1 MPIG6B NFIX NCLN SLITRK1 RPL28 ANKRD23
BET1L RAB35 CX3CL1 SLC7A8 ZNF784 NKX2-1 KLHL30 PTPN1 NPW CYP46A1 ZNF671 NANOG EEPD1 ZNF275 STEAP3 IRAK4 CTBP1 CIAO1 KRT71 NBEAL2 SHISA9 TAPBP CLMN LHX3 NCS1
DLGAP4 GALNT17 CPM ARHGAP6 MAP2K2 PXDC1 APP STAT3 CD37 TSPAN18 FNBP1 SLC9A8 USP5 CASKIN2 TRAF1 TBC1D15 NSFL1C TMEM63C SNRNP200 CBFA2T3 TBC1D30 HAND2 WNT3A TNIP2 RORC
DUSP8 GBP4 LMTK3 CERS4 SUSD6 ANKS4B COL8A2 TBX15 PITX3 REM2 CBX2 ZNF19 FGD5 TVP23A ADAMTS15 PIK3CD C20orf144 FOSB KRT6A ZNF345 MYT1L ACAP1 PCSK1N SS18 SETD1B
ADCYAP1R1 GNG7 ARTN ARHGDIA MAFK SUN2 LATS1 CHMP1A DUSP7 NRROS WWOX CDK16 ZSWIM7 DTX3 TNRC6C FAM90A1 MFSD2A PTBP3 CLEC2L ZNF628 CD93 AKIP1 SMAD4 TMEM259 LRRC25
RUNX3 TNRC6A TBC1D14 PSPH RBFA EML3 ASB13 CDC123 SLC17A7 SOST ADIRF AP2A2 CTDSP1 GJD3 CENPN CST9 PBX2 TNPO3 HPD MED15 GOLGA3 ABLIM1 ARC PARP10 CPZ
SLC2A3 DBN1 CALHM1 KLK9 INPPL1 VPS13C ZDHHC7 POLN KIAA0040 CIAO3 PAFAH1B1 ZNF555 LBH DLGAP2 FPGS PANX2 CD79A SPAG7 TBC1D22B MMP24 SOX11 MUC21 SERTAD2 GLO1 DIS3
C14orf119 OTOF SYCE1L VWA1 PRKCG RAB8A CPTP ADGRA2 MIER2 DDA1 RAB3A LRATD1 NR4A1 SH3GL1 VIPR2 MNT TNN FBXL16 SERINC2 SHOX S100A16 MRAS CRISP1 MYH14 HCN2
CCT6A IGLON5 SOX1 FBXL18 C11orf87 REM1 PPFIA3 CCDC106 MAD2L2 ZNF710 TTYH3 SLC22A12 CNNM4 JADE2 ATP9A ALAD PORCN NUTM2G CNOT6L KCTD19 ZFPM1 RTP5 ARFGAP1 CACNG2 LGALS8
WDR1 C2orf72 HSPB7 CLCN6 FAM167B LRP1 PRSS22 ZNF579 HS3ST5 SSTR1 SOX10 CNN2 POLM UBR4 SHANK2 IL32 GBP5 GATD1 NANOS2 MALL TMEM184A PPP5C DAPK2 GRHL2 INPP4A
MYADM CYP3A43 NXPH3 PAK4 TMEM184B SHC3 MAPK15 ELF4 OTOS SH3BP2 ADORA1 NPLOC4 KDM1B DAZAP2 MACROD1 TBR1 FAM43B APLNR CAPN15 PDGFRA ABLIM3 SCML4 SLC25A40 MARVELD1 ADAMTS14
SLC35E2A DNAJC21 DHTKD1 REEP2 SYVN1 YPEL3 IL2RB CDK5R2 PCDHA1 FAM131B MDM4 SLC24A4 CDC14B FSTL4 NEK2 SACK1H GUCD1 RNF44 PRODH UBA52 DPY19L3 PTGIS PACSIN2 EPB41L4A SIGLEC7
SLC11A1 SMCR8 PROP1 PRX SLC12A5 MAFB SPEF1 MGLL ILF3 PFAS VASH1 KLHL29 NRGN PCDHAC2 FLT4 SPSB3 PLEKHG2 TBC1D24 HIF1AN PTGDR2 PHKG2 NFIC PHOX2B TNFRSF8 PRKCD
RUSC1-AS1 BEGAIN PPDPF IGFBP2 ZBTB4 HDLBP ITGA11 NUAK2 DTNB BRD3 MMP25 MCC SLX4 NUTM2D SYN2 CTIF ZNF516 SLC8A3 PAM16 IQCE AGAP2 NFIA CCDC57 KLF13 INTS15
FYTTD1 BTBD9 IGFBP5 NUB1 GPRIN1 RASL12 CHLSN TMEM268 KIF21B GJA3 GLT1D1 PGBD5 SLC29A4 MACF1 IFITM10 SBF1 SYT7 PIK3R5 VSTM2L MTMR10 EVC PODNL1 KCP HOXB8 SPECC1L
CACNA1I GGA3 SIM2 CALCOCO2 RAB43 CSNK1E CCDC127 PHB2 NCAM1 SH2D4A NLRP8 SLC25A44 CSK CYB5R3 WDR86 DBH MYOD1 ELOA LPIN3 AGAP3 ZNF805 HUWE1 TECPR2 DGKI RGS6
FLRT1 UBE2G2 SRRM4 CERS1 ZNF264 ACKR2 ZNF585B TMEM33 ARRB2 TSPAN31 TIAM1 ARFRP1 SLC2A4RG NAV1 FLNA HIPK2 SYNGAP1 MTR ARK2C CTDP1 VENTX TRIM58 RER1 GMEB2 PGAP6
STAG3L1 ANAPC2 PPID CA5B B4GALT5 ASB6 HEYL GLB1L2 MX2 RNF208 ARAF SLC26A1 PLEKHN1 MROH6 CILK1 ZNF814 SLC7A4 C1GALT1 EPHX1 FECH ZNF662 ARLN MYO3A RMND5A HRAS
RASL10B PRDM12 ST8SIA2 ZNF853 C1QTNF6 PPP1R27 MKNK2 COL5A1 MGAT1 MCF2L2 SORCS3 EXTL1 ADAMTS17 RASGEF1C MRPL4 HTRA3 ZIC2 COL6A2 CSDC2 ZNF793 KLK15 PHPT1 CDC42EP1 TCF20 ING5
SEC13 RAPGEFL1 MAPK1IP1L RTL5 TNRC6B PAFAH1B2 DNAL1 SDHAF2 SEPTIN9 OGFOD3 SLC7A5 PPP1R12C PTCHD4 STK11 SBK1 CACNA2D2 JOSD2 TAF1C SLC75A1 SEC14L2 RPL27A ATP6V0E2 SLC1A7 LRRC3 EMX1
RFLNB PRKDC OR2C3 KHDC3L ABHD17A AKT1S1 GRAP CCDC183 FASN NRG2 SLC25A29 MSLN CD8A OLFM2 HOXB6 RYR2 DDR1 WWP2 AK1 RASA3 SLC43A2 G6PC1 PPP2R5C ATL2 LPP
DNAAF4 DENND6B SPI1 HR CIMAP1B CYCS UBXN6 CLCN7 SMG7 IRF4 TBX2 FLT1 TUBA8 TBCCD1 WSCD1 SNAPC2 LRRK1 PTPN18 LEMD2 IRGC DAND5 DOT1L ADCY5 INO80D KIAA1143
MGAT5B LYPD2 KLF15 MPST SZT2 DUSP14 DPP9 PNCK SHPK TMUB1 P2RY11 L3MBTL2 GLG1 KCNAB3 MARCHF6 RRP7A DISC1 SH3BP5L CLDN15 CDC42EP4 ESPNL FKBP7 EZR HOMER2 GPRC5B
PAQR5 EXTL3 PPIL2 MVK SLC52A3 SETD3 METTL16 CPNE5 IGF2BP2 PPP1R16B FBXO21 PDRG1 SPRYD7 CYP2W1 GRM4 TFE3 CHST11 RCC2 BICRA USE1 TGM3 GPR83 DGKZ NDOR1 GMIP
TSPEAR SH3PXD2A URB1 FSCN1 REXO1L1P RELL2 MBD6 WIPF3 CDIP1 ANPEP JAK3 ZBTB45 ZDHHC8 CDCA4 GLIS1 FAM43A KCNC3 TNS4 SMAD3 PGS1 PDCD1 FXYD6 CELF5 GNG4 NHERF2
MIER1 ATP5F1D PRRG2 PCGF3 PCDHA6 CNOT12 TAMALIN ASB16 HSPA12B CNBP SCARF2 PCDHA10 CDAN1 ZC3H18 NEUROD2 LMNA RBCK1 GTF3C1 POFUT2 CENPO ST14 ALPG SDF4 ZNF687 PLPP2
ADAR ELP5 RPP25 PTGER3 RAB11B ADGRA1 NYAP1 MARVELD3 RIMS3 KIAA0930 MAU2 HSD17B13 SOCS6 RRP1B SKI HAPLN3 IQSEC3 RAP1GAP2 TOX SFTPB DBNDD1 SARS1 KLF2 GPSM3 ANK1
MTRF1L CADPS TK2 TSPAN14 TNRC18 STK33 DPF1 CREB3L3 OSBPL7 EPHB4 DPP6 WDR37 STAC2 SLC7A1 SGPL1 MS4A15 RASSF2 SFRP5 ZNF780B PPP4C EPO CMTM3 STUM FAM81A CARD19
GRIN2D TBX1 NUDT19 BAHCC1 STX1A ADAMTSL2 CDH23 CACFD1 PFKFB3 TGIF2 AAK1 PITPNB RTN4R PEAK3 CDKN2A NCDN CHRNA7 CTF1 C7 MIDN CSNK2A1 CCNG2 SRGAP1 BMS1 GLYCTK
IRGQ SOX12 EEF1A2 NPHP4 PCDHA12 SLC39A3 PADI1 MRTFA DENND4B ZNF850 LHPP POU2F2 TIMM13 QTRT2 MVD TECPR1 ZNF490 TMEM120B CASP2 OTX1 EPB41L1 FOXP4 AMER2 NANOS1 RFX2
DLX2 KIAA1549 ZNF777 GRK2 SLC10A7 AMPD2 LAMB3 RLIM PCDHA3 QKI PRR29 NCOA3 TNFRSF4 PAX2 SLC25A35 FGFRL1 NR5A1 FOXN4 GPX4 TINAGL1 SCAI RNF216 PIM3 PRDM15 OSBP2
RAX CITED2 SEMA3F PDPK1 LRTM2 PRAP1 APOE PDIA2 TLX3 EPHB2 MVB12B APOOL NTN5 C10orf95 SSR3 C1QL1 BICRAL MAPK13 CACNA1D CHST15 SLC34A2 MINDY1 TBC1D17 TMEM132A PLIN4
TLR6 FZD8 CCDC120 PNKP RFT1 ADAM8 IGF1R CNGB1 MUC22 B3GALT4 VAT1 CST7 BAIAP2 SLC25A22 ENTPD2 LPCAT1 ELAVL3 PRICKLE3 TRIM9 CYS1 PIGA ZNF250 PAK2 VSX2 SEMA6A
FAM199X KATNIP MAPK3 NLE1 ARID3B RPS6KB2 KHSRP ZNF609 ESR1 SOHLH2 TNFRSF10B CORO7-PAM16 ATP5MF-PTCD1 PLXNA4 TMEM222 PLAC8 TLX2 DENND5A PAK6 MSMO1 MVB12A USP11 FOXK1 TTBK1 CC2D1A
SLC25A47 KLLN KIFC2 PACS2 GLI3 PRELP NEURL1B C19orf12 NAV2 SPCS3 P4HTM TNS2 DENR CEP63 MN1 MSI2 TNFSF10 RPH3AL USP20 ERLIN2 KMT2D NXF1 C17orf107 ARL8A MAFF
LLGL2 ABCD1 CTU1 TTC22 GJB4 CTTN GP1BB JUND GAB2 MMP15 MAPK8IP1 SCRT1 MPZ DGKE ARL4C PTGDS CADM3 CYTH1 BCDIN3D PCDHA2 CEBPA C14orf180 VANGL1 SYNGR2 AQP10
LLGL1 SEC14L1 EPHB3 ENPP1 FOXD2 ATP8B2 NUDCD3 MTG2 CCDC140 CRABP2 HNRNPUL1 GATAD2A MYLK2 EFNA2 ANAPC16 LIN28A WDR5 KLRG1 STMN3 FRMD1 PLEKHG4B RAB36 MEFV DENND1A ATP6V0A1
ISLR2 NPTX2 TBX10 WWC3 C2CD4C FUT1 TMBIM1 HMGA1 PRKAR1B XXYLT1 KIFC3 GNL3L SPATS2L DLG4 OTP GFRAL CEBPB SCN1B MMAB TRMT2B SGTA DISP3 PLXND1 TRIM65 TSTD2
IGFBP6 POLR2E VAMP2 ZSWIM1 USP2 LMX1B SRCIN1 SOCS3 CALR TFCP2L1 STC2 NGB MTA1 ZNF598 LDAF1 MESD PGBDF SIGLEC12 AKAP11 MLLT1 GSK3A SLC17A9 GAS1 DAGLA CHRNA4
MELTF NPTX1 KLHL25 ARF1 SLC25A42 CIB2 EIF1AD FOXI2 PLD4 ADAP1 POGLUT3 MEN1 KMT5A SGCD TLK2 PPM1E SC5D LDLRAP1 TMEM179 UQCC1 ERC1 DDN SEZ6L2 ZCCHC3 FMNL3
A4GALT RABEP2 RTBDN CDK5R1 CELSR1 LINC01465 RGMA NFAM1 KDM6B CCDC122 MFSD12 CD27 M1AP LYZ MYO1G KLF16 LSP1 CFAP77 TOR4A PCDHA9 RHOB CACNA1E KCNC1 SIGLEC8 KIF13B
BRF1 FIZ1 OLIG1 LNPK ACTR10 VGF CYP4F22 GLYR1 CLXN GNB1 TBC1D22A MKI67 SETD4 METTL21A TOR1AIP2 ASCL4 VPS37D SLC25A1 TIMM10B RFX1 ACTC1 SH3PXD2B NFASC VSTM4 GNAI2
ZFR2 PGAP1 MAPK8IP3 PSD4 SERPINB9 CASP8 EN1 WDR7 CLUH CAMK2N2 EPHA2 FBXL20 SH2D1B ZNF331 TMEM143 ZBTB7B RHBDD1 ATP1B2 PIP5K1C MYL9 PITX1 PCDH19 WNK2 FKBP9 ST6GAL2
TEF CDX1 CYB561A3 CACNG8 DBR1 GMDS ARHGAP11A TRARG1 FBLIM1 MAP4K2 CNTNAP2 RCOR2 PDXK EMC10 HPCA CD99L2 NAAA TOLLIP FLYWCH1 MYBPHL RAPGEF5 KLF10 RGS19 EFNA5 ARHGAP1
ADARB2 SLC12A7 FXN HOXC11 C10orf90 CRAT PTBP1 ITGA3 PHF12 NF2 MAP6 CYTH2 CSNK1G2 ZNF652 CYB561 GDAP1L1 PNPLA2 EVI5L UCK2 GPER1 RASD1 RFNG ASCL2 SLC16A3 CACNA1H
N4BP1 LRRC27 NT5C3B ZDHHC3 WASF2 GAS7 CABLES1 CBARP CCDC142 PASD1 NOL10 RAD51B GIGYF2 ATAT1 RANBP3 DNAJB2 PI4K2A ST3GAL1 ARFGAP2 BRSK2 XPO6 MAPT TATDN2 GUF1 TP53INP1
JDP2 TP53I11 MPRIP TMCC3 CDHR1 FAIM2 GRK6 SYT15 ANKRD40 S100B DRG2 IL4R ESPN ZNF2 MDGA1 LYRM9 CLEC4G ANKRD52 ZFTRAF1 NHSL3 RAPGEF3 UBTD1 POU3F1 MBOAT1

Gene list: hsa-miR-1908
